Organism: Homo sapiens
Source: ChEA3 tissue library, lymphatic
Content: genes co-expressed with the factor in samples of this tissue

Co-expressed genes (300):
HOXC6, TCEAL7, BTC, HOXC8, HOXC5, HOXC10, RP11-834C11.12, HSPB2-C11orf52, HSPB2, GSC, COPZ2, DSTN, LNP1, CRTAP, TCEAL1, SH3BGR, TPM2, IGFBP6, SMIM10, SELENOM, S100A13, DNALI1, BCL2L2, FXYD1, PLA2G5,
TAGLN, TCEAL3, PLAAT1, GLT8D2, KANK2, CCN5, CSRP1, SGCA, GSTM3, ACTA2, EN1, GINM1, HAPLN2, MYL9, OLFML3, NXPH3, SOD3, OSR2, SGCB, PHYHIP, LHFPL6, MXRA8, TCEAL4, SBSPON, C1QTNF2,
PDLIM3, BCHE, TENT5B, HMGCLL1, CPE, HIGD1AP11, CKB, CAVIN3, EFEMP2, KCNS3, CASQ2, TMOD1, RAB34, MFAP4, RASL12, TRPC4, CETN2, HRCT1, PPP1R14A, HSPB3, EDIL3, SOX15, PRRX2, BAG2, FBLN2,
CTSK, P2RX6P, PPP2CB, SGCE, TPBG, SFRP1, FHL2, PDZRN4, NRN1, MLF1, MARVELD1, RAB9B, RRAD, DES, DBNDD2, PDLIM4, SMOC2, C1GALT1C1L, SLC25A4, PLN, SLC66A1LP, MEIS3P1, DDR2, CRYAB, ECM2,
NDN, CNN1, TMEM35A, PLCB4, PCDHB7, DAB1, PWWP3B, FAM180B, SCRG1, F3, RAB23, SELENOW, NEXN, RP11-399E6.2, APCDD1, PDLIM7, CYBRD1, CFL2, MGST3, PDGFC, LDAF1, ANGPTL1, RERG, ZIC1, TPM1,
MRAS, CTC-232H10.1, HEY2, ZIC4, CFD, CAP2, XG, ANGPTL5, PDGFRL, MEIS3P2, RSPO3, PRR16, NDUFS4, TMEM47, ADH5, GSTM5, RPL9P31, PLAC9, FAM229B, SNAI2, PDE1A, ANKRD29, B4GAT1, NFIX, DMRT3,
MXRA7, FABP3, FMOD, SBDS, ARL2, PDZRN3, RP11-481H12.1, EID1, TIMP2, MAOB, MSRB3, PLEKHA4, BOD1, NENF, C1orf54, HNMT, NMNAT2, TMEM59L, FZD7, RXRG, SNAP25, CALD1, PLCXD3, RRAS, PAIP1,
ACKR3, NPTN, MANBAL, TPPP3, RP11-309L24.6, LAPTM4A, OSBPL1A, NBL1, BMERB1, PRRX1, ECM1, MFAP5, ZCCHC24, RP11-136C24.3, IL17B, PEBP4, SCARA5, HSPB7, MMP28, RIPPLY2, PLA2G4A, PCDHB4, TYRP1, DCAF12L2, MORN5,
CLEC3B, PYGB, LGALS3, RNF180, ATP1A2, KITLG, FOXC2, OGN, KARS1P2, AGTR1, AC013461.1, FUNDC2, PRELP, TEAD3, PODN, TMEM14C, LGALSL, DYNLT5, COX7A1, RAB13, MUSTN1, CDK15, MRPL33, DZIP1, OMD,
POGLUT3, HOXC12, SYDE1, KCNMB1, CAB39L, HEXB, MYOC, TRAM1L1, PRKAA2, DNAJB5, DPYSL3, CCDC3, GDF10, GAS1, NTSR2, CRLF1, BEX3, CKMT2, PNCK, SMARCD3, PFN2, NDUFS5, PARVA, BOC, IQCJ-SCHIP1,
LEPROT, SCOC, ATRAID, TGFB1I1, MGP, MOCS2, SMIM30, OLFML1, GNAI1, MYLK, FILIP1L, SNX7, DOK5, BDH2, PLA1A, COXFA4, PROS1, GSTA3, SORBS1, NGRN, PPDPFL, TUSC1, SCARA3, PPP1R3C, ERLEC1,
FERMT2, NIPSNAP2, SDC2, TWF1, RPE65, PCYOX1, GDF3, GATA2, TPD52L1, RAPGEF4, LMOD1, RAMP2, INMT, KIF13A, GLRB, PI16, DEPP1, IL33, DTNA, HSPB8, SNCG, THRA, PALM, CCDC149, IRX2-DT

Transcription factor: HOXC9 (homeobox C9)
